alpha-thalassemia myelodysplasia syndrome
Homo sapiens, Alliance of Genome Resources disease annotations

A syndrome characterized by acquired alpha-thalassemia in association with a multilineage myelodysplasia that has material basis in somatic mutation in the ATRX gene on chromosome Xq21.1.

Identifier: DOID:0112125
Synonyms: acquired HbH disease; acquired hemoglobin H disease; alpha-thalassemia-myelodysplastic syndrome; ATMDS
Parent terms: is a X-linked monogenic disease; is a myelodysplastic syndrome; is a alpha thalassemia
Evidence codes: IAGP association of genotype and phenotype

Associated genes (1):
- ATRX (ATRX chromatin remodeler): implicated, IAGP
